Organism: Mus musculus
Source: miEAA, miRWalk GO mature

microRNAs (5):
- mmu-miR-181a-5p
- mmu-let-7b-5p
- mmu-miR-223-3p
- mmu-miR-136-5p
- mmu-miR-324-3p

microRNA set: GO0005484 snap receptor activity
